# retrograde vesicle-mediated transport, Golgi to endoplasmic reticulum

Organism: Candida parapsilosis CDC317
Source: Gene Ontology annotations
Aspect: biological process
Evidence codes: IEA electronic annotation

The directed movement of substances from the Golgi back to the endoplasmic reticulum, mediated by vesicles bearing specific protein coats such as COPI or COG.

Genes annotated directly (3):
- CPAR2_106390 (uncharacterized protein): acts upstream of or within, IEA
- CPAR2_502330 (coatomer subunit epsilon): acts upstream of or within, IEA
- ERD1 (Erd1p): acts upstream of or within, IEA

Identifier: GO:0006890
Synonyms: cis-Golgi to rough endoplasmic reticulum transport; cis-Golgi to rough endoplasmic reticulum vesicle-mediated transport; cis-Golgi to rough ER transport; cis-Golgi to rough ER vesicle-mediated transport; retrograde (Golgi to ER) transport; retrograde transport, Golgi to endoplasmic reticulum
Parent terms: is a Golgi vesicle transport
